Organism: Rattus norvegicus
Source: Gene Ontology annotations
Aspect: biological process
Evidence codes: IEA electronic annotation; ISO sequence orthology

Genes annotated directly (1):
- Ascl2 (achaete-scute family bHLH transcription factor 2): involved in, IEA; ISO

Genes annotated directly: acts upstream of or within, ISO (7):
Adm, Birc6, Cited1, Fbxw8, Senp2, Zfat, Zfp36l1

Further genes annotated to more specific terms (6):
- Plac1 (placenta associated 1)
- Akt1 (AKT serine/threonine kinase 1)
- Gjb5 (gap junction protein, beta 5)
- Igf2 (insulin-like growth factor 2)
- Hectd1 (HECT domain E3 ubiquitin protein ligase 1)
- Lif (LIF, interleukin 6 family cytokine)

GO term: spongiotrophoblast layer development
The process in which the spongiotrophoblast layer of the placenta progresses from its formation to its mature state.
Identifier: GO:0060712
Parent terms: is a tissue development; is a animal gross anatomical part developmental process; part of embryonic placenta development
Child terms with annotated genes: spongiotrophoblast differentiation (4); glycogen cell differentiation involved in embryonic placenta development (1); spongiotrophoblast layer developmental growth (2)
